Disease: syndactyly-telecanthus-anogenital and renal malformations syndrome
Species: Danio rerio
Database: Alliance of Genome Resources disease annotations
Description: A syndrome characterized by toe syndactyly, telecanthus and anogenital and renal malformations that has material basis in heterozygous mutation in the FAM58A gene on chromosome Xq28.
Identifier: DOID:0111931
Synonyms: STAR; STAR Syndrome; Syndactyly with Renal and Anogenital Malformations; toe syndactyly, telecanthus, and anogenital and renal malformations
Parent terms: is a autosomal dominant disease; is a syndactyly; is a syndrome; is a Urogenital Abnormalities; is a Hypertelorism
Evidence codes: IEA electronic annotation

Associated genes (1):
- ccnq (cyclin Q): implicated via orthology, IEA based on CCNQ (Hsa)
